Organism: Homo sapiens
Source: miEAA, miRTarBase mature

microRNAs (56):
- hsa-miR-122-5p
- hsa-miR-124-3p
- hsa-miR-1250-3p
- hsa-miR-1270
- hsa-miR-1289
- hsa-miR-1303
- hsa-miR-1304-3p
- hsa-miR-141-5p
- hsa-miR-143-5p
- hsa-miR-153-5p
- hsa-miR-193b-5p
- hsa-miR-197-3p
- hsa-miR-3135b
- hsa-miR-3155a
- hsa-miR-3155b
- hsa-miR-3198
- hsa-miR-3652
- hsa-miR-3663-5p
- hsa-miR-3664-5p
- hsa-miR-371a-5p
- hsa-miR-371b-5p
- hsa-miR-372-5p
- hsa-miR-373-5p
- hsa-miR-411-5p
- hsa-miR-4294
- hsa-miR-4309
- hsa-miR-432-5p
- hsa-miR-4430
- hsa-miR-4531
- hsa-miR-4534
- hsa-miR-4639-3p
- hsa-miR-4716-5p
- hsa-miR-4778-3p
- hsa-miR-4781-3p
- hsa-miR-483-5p
- hsa-miR-484
- hsa-miR-504-3p
- hsa-miR-515-5p
- hsa-miR-519d-5p
- hsa-miR-519e-5p
- hsa-miR-5587-5p
- hsa-miR-5693
- hsa-miR-5695
- hsa-miR-5698
- hsa-miR-6131
- hsa-miR-616-5p
- hsa-miR-620
- hsa-miR-6499-3p
- hsa-miR-6514-5p
- hsa-miR-6794-3p
- hsa-miR-6801-5p
- hsa-miR-6832-5p
- hsa-miR-6843-3p
- hsa-miR-6848-3p
- hsa-miR-8082
- hsa-miR-891a-3p

microRNA set: HEATR5A
